Organism: Homo sapiens
Source: Enrichr library ChEA 2022
Set type: target genes near binding peaks of a transcription factor in ChIP experiments
Resource: https://maayanlab.cloud/chea3/

Genes (411):
A1CF, AAR2, ABCC2, ACOT6, ACSL5, ACSM3, ADAT2, ADCY6, ADD3, ADGRG7, ADGRV1, ADH6, AFM, AFP, AGRN, AGT, AHSG, AKR1C4, ALDH1B1, ALDH3A2, AMMECR1, AMN, ANGPTL3, ANKS4B, ANKS6,
APOA1, APOA2, APOC3, APOH, APOM, AQP7, AQR, ARAP3, ARF1, ARHGAP24, ARHGEF1, ARHGEF10L, ARHGEF12, ARHGEF28, ARSL, ATL2, ATP10B, ATP5MC3, ATP9B, BAIAP2L2, BBS1, BCL3, BCL9, BCO1, BMS1,
BRIX1, C2CD5, C4BPA, C5, CA4, CAPN2, CAPZA2, CASK, CBS, CCDC150, CCNG1, CCNL1, CDC37L1, CDC42EP4, CDCA7, CDH16, CDH17, CDHR2, CDK5RAP1, CHST9, CLCF1, CLCN5, CLIP1, CLYBL, COPS7A,
COQ10B, COX16, COX19, CPB2, CRB3, CSNK1A1, CTSB, CUEDC1, CX3CL1, DCAF11, DCAF5, DCDC2, DCUN1D5, DDC, DDX6, DLAT, DMTN, DNMBP, DOCK4, DPP4, DRC7, DRG2, DTWD1, DUSP6, ECHDC1,
ECT2, EIF1AD, EIF5B, EIF6, ELF1, ELF3, EMC4, ENO1, EPB41L5, EPS8, ERLN, ERRFI1, ESAM, EVA1A, EVA1B, EWSR1, EXOC3L4, F2, FABP1, FASTKD1, FBXO17, FCGRT, FCSK, FGA, FGFR4,
FOXA2, FRK, FTCD, FTL, GAL3ST1, GALM, GARS1, GAS2, GATAD2B, GCNT3, GGCX, GJB1, GLB1, GLTPD2, GLYCTK, GOLT1A, GPR39, GRAMD2B, GRB7, GSTP1, GTF2H4, GUCA2A, GUCA2B, H4C9, HARS2,
HAVCR1, HELZ, HES1, HIGD2A, HKDC1, HMOX1, HNF4A, HNRNPUL1, HOXA3, HRG, HSD17B2, ID2, IDH2, IL1R2, IL23R, IL4R, ING1, INO80C, INTS12, IPCEF1, ISX, JUP, KALRN, KANSL3, KCNIP4,
KCNJ16, KDM1A, KDM3A, KIAA1217, KIAA2012, KIF12, KIFC3, KLB, KLHDC7A, KRAS, LAMB1, LAMB3, LARGE1, LEAP2, LGALS2, LLGL2, LMAN2, LMO7, LPP, LRRC31, LRRC59, LSG1, LYRM1, MANSC1, MAT1A,
MBL2, MBNL2, MDM4, METTL9, MIOS, MMAA, MNX1, MPZL2, MRPL15, MRPL21, MRPL30, MRPS31, MTMR11, MUC13, NAALAD2, NAALADL2, NAGPA, NAT8, NAV2, NCKAP5, NDNF, NDUFA12, NDUFB3, NDUFC2-KCTD14, NEK2,
NEK3, NEURL3, NFE2L2, NHEJ1, NHERF4, NPC1L1, NR0B2, NR1H4, NR2F6, NR5A2, NXPE1, OLR1, OR51G2, OR6T1, ORC4, OSBPL8, OSGEPL1, PARD3, PARL, PBLD, PCBD1, PCSK9, PDE4DIP, PDGFRB, PDZK1IP1,
PIK3R3, PIK3R4, PKHD1, PLA1A, PLA2G15, PLAAT5, PLOD3, PLXNB1, PNLIPRP1, PNN, PNPLA1, PPFIBP2, PRODH2, PSMC3, PTP4A1, PTPRG, PUS10, RAB11FIP3, RAB33B, RAB3IL1, RAB4A, RAB5B, RAI14, RASSF6, RASSF7,
RBM25, RBM28, RBM47, RBP4, RDX, RESF1, RETSAT, RFC1, RFESD, RFFL, RHBG, RHNO1, RNF111, RNF14, RO60, RPH3AL, RPL26, RPS20, RPS25, RSRC1, RTKN, RUNX1, RUVBL1, S100A16, SASH1,
SCOC, SEC16B, SEH1L, SEL1L, SEMA4G, SEPHS2, SERPINA1, SERPINA10, SERPINA4, SERPINA7, SERPINF2, SETDB2, SFTA2, SGK2, SH2D4A, SH3RF2, SH3TC1, SHH, SIGIRR, SLC16A10, SLC22A11, SLC22A12, SLC23A1, SLC25A45, SLC2A4RG,
SLC33A1, SLC37A4, SLC39A14, SLC39A5, SLC40A1, SLC4A2, SLC51B, SLC5A10, SLC5A9, SLC7A9, SLMAP, SMAD3, SMAD7, SMARCD2, SMLR1, SOX2, SOX6, SP3, SPHK1, SPINK1, SPON2, SPTSSB, SRC, SRI, STK31,
STX16, SUCLG1, SUOX, SVIL, SYNE1, SYNJ1, SYT14, TACO1, TANK, TATDN3, TBC1D14, TBX4, TBXAS1, TCEA2, TCF4, TEX12, TFEC, THG1L, TIMM22, TINAG, TLCD1, TLE4, TM4SF4, TM9SF3, TMED6,
TMEM72, TMEM86B, TMPRSS4, TNRC18, TOLLIP, TRIP4, TRPM8, TSC22D2, TTLL6, TYW3, UEVLD, UGGT1, UGT2A3, UGT2B4, UGT2B7, UNC5CL, UPK1B, UPP1, USP3, USP43, USP53, VILL, VPS51, VPS53, VTN,
VWA5B2, WBP4, YPEL2, ZC3H7A, ZMYND8, ZNF329, ZNF461, ZNF462, ZNF700, ZNF83, ZNHIT3

Gene list: HNF1A 26855178 ChIP-Seq Caco2 Human Colon Adenocarcinoma
Study: PMID:26855178
